# congenital membranous nephropathy due to maternal anti-neutral endopeptidase alloimmunization

Organism: Homo sapiens
Source: GenCC gene-disease validity submissions

Genes (1):
- MME (membrane metalloendopeptidase): supportive (autosomal recessive, Orphanet) PMID:15464186

Identifier: MONDO:0019068
